# Basolateral plasma membrane

Organism: Homo sapiens
Source: Enrichr library Jensen COMPARTMENTS
Set type: proteins located in a subcellular compartment
Resource: http://compartments.jensenlab.org/

Genes (197):
ABCC1, ABCC4, ABCC6, ADAM9, ADORA1, ADRA2A, AJAP1, ANK1, ANK2, ANK3, ANXA1, ANXA13, ANXA2, AP2A1, AQP1, AQP2, AQP3, AQP4, AQP5, AQP9, ARRB1, ARRB2, ATP12A, ATP1A1, ATP1B1,
ATP2B1, ATP2B4, ATP6V1B1, ATP7A, B4GALT1, BEST1, BMPR2, BSND, C3W5P5, C5AR1, C5AR2, CA11, CA2, CA9, CADM1, CASK, CAV1, CD1D, CD300LG, CD34, CD46, CDH17, CDH2, CEACAM1, CEACAM5,
CFTR, CHRM3, CLCA2, CLDN19, CLDN4, CLDN7, CLDN8, CNNM2, CNNM4, CTNNA2, CTNNB1, CXADR, DAG1, DISP1, DLG1, DLG3, DLG4, DSP, DST, DSTYK, EGFR, ENPP1, EPCAM, EPS15, ERBB2,
ERBB3, ERBB4, ERBIN, EZR, F5H8K0, FLOT1, FLOT2, FOLR1, FRMPD2, GPIHBP1, HEPH, HPGD, HSP90AA1, HSP90AB1, IL6R, ITGA3, ITGA6, ITGA9, KCNC2, KCNJ10, KCNJ16, KCNJ4, KCNQ1, KCNQ4, LDLR,
LDLRAP1, LEPR, LIN7A, LIN7B, LIN7C, LPO, MAP4K2, MAP7, MARVELD2, MEGF10, MEGF11, MET, MLC1, MPZ, MSN, MUC20, MYO1A, MYO1C, MYO1D, NAIP, NDRG4, NKD2, NOD1, NOD2, NUMB,
OSCP1, OTOF, P2RY1, P2RY12, P2RY4, P2RY6, PALM, PDGFB, PDZD11, PIANP, PKD1, PKD2, PROM2, PTH1R, RAB17, RHBG, RHCG, S100G, SCRIB, SHROOM4, SLC10A1, SLC12A6, SLC14A1, SLC16A10, SLC19A1,
SLC22A1, SLC22A6, SLC22A7, SLC22A8, SLC22A9, SLC23A1, SLC23A2, SLC26A5, SLC26A6, SLC26A7, SLC27A5, SLC29A1, SLC29A2, SLC2A1, SLC2A9, SLC39A5, SLC40A1, SLC41A1, SLC4A1, SLC4A10, SLC4A11, SLC4A2, SLC4A7, SLC7A6, SLC7A7,
SLC7A8, SLC8A2, SLC9A1, SLC9A4, SLCO1B1, SLCO1B3, SLCO4C1, ST14, STK39, STX2, STX4, STXBP3, TACSTD2, TEK, TF, TFRC, TGFA, TJP1, TLR9, TRPC4, UMOD, VANGL2
